Regulator: mmu-miR-107-3p
Species: Mus musculus
Database: RegNetwork

Targets (678):
4831426I19Rik 5031410I06Rik Abcc3 Abl2 Actg1 Actr2 Adam15 Adamtsl3 Adgra2 Adgrb1 Adgrb3 Adgrl3 Aff4 Agfg1 Agl Ago1 Ago4 Ahsa2 AI837181 Ak2 Ak4 Akap9 Alox5ap Amer1 Ank1
Ank3 Ankfy1 Ankib1 Ankrd33b Ap3b1 Ap3m1 Apba1 Appl1 Aqp11 Arf3 Arhgap17 Arid1b Arih1 Arl8b Armc1 Armc8 Arnt Arpp19 Ash1l Asphd1 Atp13a3 Atp7a Atp8b4 Auh Avl9
Axin2 Axl Aym1 B4galt7 Bace1 Bach2 Baz2a Bbx BC017612 Bcat2 Bcl11a Bcl2l11 Bcl2l2 Bclaf3 Bdnf Bivm Blmh Braf Btbd7 Btg2 Btla Btrc C1ql3 C77370 Cab39
Cacna2d1 Cacnb4 Camk2g Camkv Caprin1 Capza2 Carm1 Cask Cc2d1b Ccn4 Ccnd3 Ccne1 Ccnj Ccnjl Ccser1 Cdc27 Cdc37l1 Cdc6 Cdc73 Cdk14 Cdk5r1 Cdk6 Cdk8 Celf2 Celf3
Celsr2 Chd1 Chd2 Chd5 Chd6 Chic1 Chrm1 Chst11 Clasrp Clock Cmtm8 Cnot1 Cntnap1 Col2a1 Copb1 Cops2 Coro2b Cox7a2l Cpd Cpeb2 Cpeb3 Creld1 Cryl1 Csde1 Csk
Csnk1g2 Cspg4 Ctbp2 Ctnnd1 Ctr9 Ctsf Cul4b Cybb Cyp8b1 Cyria D430041D05Rik D5Ertd579e Dbn1 Dcbld2 Dclk1 Dcp1a Dcun1d4 Ddb1 Ddx1 Ddx4 Ddx46 Def6 Deup1 Dgka Dgkk
Dicer1 Dlg4 Dlgap4 Dll1 Dnai7 Dppa1 Dpysl5 Dsc1 Dse Dsel Dvl1 E330013P04Rik Eda Efnb1 Efnb2 Efr3b Egflam Eif2b3 Eif3a Eif4b Eif4g1 Eif5 Eif5b Eif6 Elmo2
Elovl6 Eml5 Enpp2 Entpd7 Entrep3 Epc2 Epha7 Ephb3 Erc2 Erich4 Esam Esrra Etnk1 Etv3 Eva1a Fabp3 Faf2 Fam117b Fam168b Fam78b Fam98b Fasn Fat3 Fbxl20 Fbxl5
Fbxo10 Fbxw7 Fchsd1 Fermt2 Fezf1 Fgf10 Fig4 Flot2 Fnbp1l Fnta Foxj2 Frk Frmd4a Fubp1 Furin Fut1 G3bp2 Gabbr1 Gabra6 Gabrg2 Galnt7 Gcsam Gga2 Gga3 Gigyf2
Gins3 Glra2 Glud1 Gm7334 Gnao1 Gnpnat1 Gns Gopc Gpatch8 Gpc3 Gpc6 Gpcpd1 Gpr63 Gprasp1 Grm3 Gskip Hacd2 Hapstr1 Hcfc1 Hdac9 Hdgfl2 Hdgfl3 Herc2 Hgf Hibadh
Hic2 Hlf Hmga1 Hmga1b Hnrnpa2b1 Hprt1 Hsd17b7 Htr4 Hus1 Hycc1 Hycc2 Iars1 Ibtk Ido2 Ifi44 Ifng Igsf21 Ihh Ino80d Ipcef1 Irf2bp1 Irs4 Itga7 Itpr1 Itsn2
Kcna2 Kcnb2 Kcnc4 Kcnh1 Kcp Kdm7a Kif21a Kif3b Kif5a Kif5c Kl Klc1 Klf4 Klhl18 Kmt2a Knop1 Kpna1 Kpnb1 Krit1 Krt14 Krt33a Ky Lats1 Lats2 Lin28a
Lin28b Llgl2 Lmod1 Loxl3 Lrig2 Lrp1 Lrp11 Lrp1b Lrp2 Lrrc4c Lrrc57 Lrrn3 Luzp1 Macf1 Maf1 Maml1 Man2a1 Map4 Mapk7 Mapk8 Mast1 Mbnl1 Mbnl3 Mccc2 Mecp2
Med21 Med26 Mef2d Megf11 Mff Mga Micall1 Mier1 Mll2 Mlycd Mmel1 Mmp24 Mms22l Mob4 Mpp2 Msi2 Mtap Mtf1 Mtmr3 Mtmr4 Mtss1 Myadm Myb Mycbp Myo5b
N4bp1 Naa15 Naa60 Nat8l Nav1 Nav2 Nbl1 Ncbp3 Nckap5l Ncoa6 Ndel1 Ndnf Ndor1 Nebl Necap1 Nectin1 Nedd9 Nek4 Nf1 Nfat5 Nfatc3 Nfia Nfib Nfyb Nktr
Nkx2-1 Nol3 Nol4l Nos1 Nova1 Npas3 Nr2c2 Nrbp1 Nrip3 Nrn1 Nsg1 Nsmaf Nufip2 Nup58 Ogt Olfm1 Onecut2 Osbpl6 Otud4 Otx1 P4htm Pabpc1l Pacc1 Pacsin1 Pakap
Pappa2 Patz1 Pcdh17 Pdcd10 Pde10a Pde3b Pde4b Pdia6 Peg10 Peli2 Phf19 Phf20 Phkb Phyhipl Pi4kb Pianp Pik3r1 Pik3r4 Pikfyve Pitpna Plch2 Plpp6 Plxna2 Pmch Pnisr
Pnn Poldip2 Polr3d Pou3f3 Pou5f1 Ppig Ppip5k2 Ppm1e Ppp1ca Ppp2r3c Ppp2r5a Ppp2r5c Ppp2r5e Ppp3r1 Ppp4r1 Ppp6c Ppp6r2 Prim2 Prkar2a Prkg1 Prmt8 Prr14l Prrt2 Psmd5 Psmf1
Ptgs2 Pth Ptpn14 Ptpn4 Pum1 Pwwp2b Rab11fip2 Rab3gap1 Rab40b Rab6a Rab9b Rad23b Rad51d Rad9a Rai14 Rap2c Rasgef1b Rasl12 Rassf5 Rassf8 Rbm24 Rbm8a Rc3h1 Ret Rfx5
Rgr Rgs4 Rnf125 Rnf19a Rnf220 Rnf24 Rnf38 Rnmt Rock2 Rpgrip1l Rpl29 Rpn2 Rsbn1 Rsf1 Rspo3 Rtca Runx1t1 Rybp Sall1 Sall4 Saraf Satb2 Sbno1 Scaf4 Scamp5
Scart2 Scg5 Scn2a Scn8a Sdcbp Sdf2 Sec14l1 Sec22a Sec24a Sel1l3 Septin3 Serbp1 Setd1b Sf3b3 Sh3bp5 Sh3gl2 She Shroom3 Sinhcaf Sipa1l2 Six4 Skor1 Slain2 Slamf1 Slamf6
Slc10a7 Slc20a2 Slc22a17 Slc25a46 Slc31a1 Slc35g1 Slc4a7 Slc4a8 Slc71a2 Slc8a1 Slc8a2 Slco5a1 Slitrk1 Slitrk6 Smad2 Smad5 Sms Smurf1 Snrk Sntg2 Snx11 Snx12 Snx3 Socs7 Sos1
Sox6 Sp4 Spaca1 Spats2l Spcs2 Sptbn4 Srsf10 Srsf6 St8sia3 Stag1 Stc1 Stox2 Strip1 Stxbp1 Stxbp5 Stxbp6 Styk1 Styx Sun2 Susd6 Suz12 Syde2 Syndig1 Synj1 Syt6
Syvn1 Tacc1 Tacstd2 Taf5 Tagln3 Tarbp2 Tardbp Tbkbp1 Tbl1xr1 Tex261 Tgfbr3 Tgif2 Tgm3 Thbs1 Thoc2 Thy1 Tle1 Tle4 Tlk1 Tln1 Tmcc1 Tmem121b Tmem150b Tmem178b Tmem183a
Tmem201 Tmem208 Tmem25 Tmem260 Tmem268 Tmem33 Tmem47 Tmem65 Tnik Tnrc6b Tns3 Tox Tpp2 Trabd2b Traf3 Tram1 Trpc3 Trpc4ap Tsc1 Tspan5 Tspan7 Ttl Ttll7 Ttpa Ttpal
Twf1 Ube2a Ube2ql1 Ube2r2 Ubfd1 Ubr3 Unc5a Upf2 Usf3 Usp14 Usp19 Usp42 Vamp1 Vapb Vbp1 Vcan Vcf1 Vwc2l Washc4 Wdr20rt Wipi1 Wnk1 Wnk3 Wnt3a Xpo7
Xrn2 Yae1d1 Yipf6 Ypel3 Ywhah Zbtb10 Zbtb34 Zbtb39 Zbtb43 Zbtb8a Zc2hc1a Zc3h7b Zcchc2 Zdhhc6 Zeb2os Zfp280d Zfp326 Zfp449 Zfp518b Zfp592 Zfp654 Zfp711 Zfpm2 Zhx1 Zic5
Zkscan1 Zmym2 Zyx
